# D-glucuronate transmembrane transporter activity

Organism: Canis lupus familiaris
Source: Gene Ontology annotations
Aspect: molecular function
Evidence codes: IEA electronic annotation

Enables the transfer of D-glucuronate, the D-enantiomer of glucuronate, from one side of a membrane to the other.

Genes annotated directly (1):
- SLC17A5 (solute carrier family 17 member 5): enables, IEA

Identifier: GO:0042880
Parent terms: is a glucuronate transmembrane transporter activity
